Organism: Caenorhabditis elegans
Source: WormBase phenotype annotations

Genes whose perturbation gives this phenotype (2):
- gsk-3 (Glycogen synthase kinase-3): (RNAi) WBPaper00003645
- pop-1 (Protein pop-1): (allele) WBPaper00002871

Phenotype: ectopic endoderm
Animals exhibit one or more endodermal cells in locations not normally found in controls.
Identifier: WBPhenotype:0002494
Parent terms: is a ectopic cell
